Gene set: Dydrogesterone
Species: Homo sapiens
Database: Harmonizome dataset CTD Gene-Chemical Interactions
Link: http://ctdbase.org/detail.go?type=chem&acc=D004394
Set type: chemical
Association: gene-chemical associations by manual literature curation
Measurement: association by literature curation

Genes (13):
- IFNG (interferon gamma)
- EDN1 (endothelin 1)
- TACR1 (tachykinin receptor 1)
- IL4 (interleukin 4)
- PIBF1 (progesterone immunomodulatory binding factor 1)
- AKR1C3 (aldo-keto reductase family 1 member C3)
- PGR (progesterone receptor)
- TNF (tumor necrosis factor)
- HSD17B2 (hydroxysteroid 17-beta dehydrogenase 2)
- AKR1C2 (aldo-keto reductase family 1 member C2)
- IL10 (interleukin 10)
- IL6 (interleukin 6)
- AKR1C1 (aldo-keto reductase family 1 member C1)
